# syndactyly-telecanthus-anogenital and renal malformations syndrome

Organism: Xenopus laevis
Source: Alliance of Genome Resources disease annotations
Evidence codes: IEA electronic annotation

A syndrome characterized by toe syndactyly, telecanthus and anogenital and renal malformations that has material basis in heterozygous mutation in the FAM58A gene on chromosome Xq28.

Associated genes (1):
- ccnq.S (cyclin Q S homeolog): implicated via orthology, IEA based on CCNQ (Hsa)

Identifier: DOID:0111931
Synonyms: STAR; STAR Syndrome; Syndactyly with Renal and Anogenital Malformations; toe syndactyly, telecanthus, and anogenital and renal malformations
Parent terms: is a autosomal dominant disease; is a syndactyly; is a syndrome; is a Urogenital Abnormalities; is a Hypertelorism
